Set: photoreceptor connecting cilium
Species: Homo sapiens
Database: Harmonizome dataset GO Cellular Component Annotations 2015
Description: A nonmotile primary cilium that has a 9+0 microtubule array and forms the portion of the axoneme traversing the boundary between the photoreceptor inner and outer segments. (Gene Ontology, GO_0032391)
Link: http://amigo.geneontology.org/amigo/term/GO:0032391
Set type: cellular component

Genes (28):
- ARL3 (ARF like GTPase 3)
- CEP290 (centrosomal protein 290)
- CETN1 (centrin 1)
- CETN2 (centrin 2)
- FAM161A (FAM161 centrosomal protein A)
- GNAT1 (G protein subunit alpha transducin 1)
- IFT122 (intraflagellar transport 122)
- IFT140 (intraflagellar transport 140)
- IFT20 (intraflagellar transport 20)
- IFT52 (intraflagellar transport 52)
- IFT57 (intraflagellar transport 57)
- IFT88 (intraflagellar transport 88)
- IQCB1 (IQ motif containing B1)
- KIF17 (kinesin family member 17)
- KIFAP3 (kinesin associated protein 3)
- MYO7A (myosin VIIA)
- NPHP1 (nephrocystin 1)
- NPHP4 (nephrocystin 4)
- RP1 (RP1 axonemal microtubule associated)
- RPGRIP1 (RPGR interacting protein 1)
- SPATA7 (spermatogenesis associated 7)
- SPTBN5 (spectrin beta, non-erythrocytic 5)
- TBCC (tubulin folding cofactor C)
- TOPORS (TOP1 binding arginine/serine rich protein, E3 ubiquitin ligase)
- TTC8 (tetratricopeptide repeat domain 8)
- USH2A (usherin)
- WDR19 (WD repeat domain 19)
- WHRN (whirlin)
